embryonic abdominal lateral sensory organ precursor cluster
Drosophila melanogaster, Alliance of Genome Resources curated wild-type expression

Any embryonic lateral sensory organ precursor cluster (FBbt:00059197) that is part of some abdominal segment (FBbt:00000021).

Identifier: FBbt:00001204
Parent terms: is a embryonic lateral sensory organ precursor cluster; part of embryonic abdominal segment
Child terms with annotated genes: lateral abdominal chordotonal organ precursor cell (12)

Genes expressed here (4):
- ham (hamlet): (embryonic stage 13, RNA in situ) PMID:12193790; (embryonic stage 12, RNA in situ) PMID:12193790; 2 more
- nub (nubbin): (embryonic stage 12, RNA in situ) PMID:1685891; (embryonic stage 13, RNA in situ) PMID:1685891
- pdm2 (POU domain protein 2): (embryonic stage 12, RNA in situ) PMID:1685891; (embryonic stage 13, RNA in situ) PMID:1685891
- ap (apterous): (embryonic stage, in situ reporter) PMID:1524829

Further genes annotated to more specific terms (12):
ato cato dila Dnaaf4 insc pnt rho salm sc sca sens sna
